GO term: lipoprotein transport
Species: Mus musculus
Database: Gene Ontology annotations
Description: The directed movement of any conjugated, water-soluble protein in which the nonprotein group consists of a lipid or lipids, into, out of or within a cell, or between cells, by means of some agent such as a transporter or pore.
Identifier: GO:0042953
Parent terms: is a protein transport; is a lipoprotein localization
Aspect: biological process
Evidence codes: IBA biological aspect of ancestor; IDA direct assay; IEA electronic annotation; IGI genetic interaction; IMP mutant phenotype; ISO sequence orthology; ISS sequence or structural similarity; TAS traceable author statement

Genes annotated directly (18):
- Unc119 (unc-119 lipid binding chaperone): involved in, IMP PMID:21642972; IBA; IEA; ISO
- Cubn (cubilin): acts upstream of or within, IDA (occurs in trophectodermal cell; occurs in trophectoderm) PMID:15616221
- Surf4 (surfeit gene 4): involved in, IMP PMID:33186557; ISS; IEA; ISO
- Apob (apolipoprotein B): acts upstream of or within, IGI with Apobec1 (occurs in hepatocyte) PMID:13130124; IMP PMID:13130124 | involved in, IBA
- Lsr (lipolysis stimulated lipoprotein receptor): involved in, TAS PMID:15265030
- Apoc3 (apolipoprotein C-III): involved in, ISO
- Msr1 (macrophage scavenger receptor 1): acts upstream of or within, IMP (occurs in macrophage; occurs in femur) PMID:17148552
- Cd36 (CD36 molecule): involved in, IMP PMID:10772654; IBA; IEA; ISO
- Sar1b (secretion associated Ras related GTPase 1B): involved in, IMP PMID:33186557; ISS; IEA; ISO
- Apoc2 (apolipoprotein C2): involved in, ISO
- Vmp1 (vacuole membrane protein 1): involved in, IMP PMID:31526472; IEA; ISO
- Mia3 (MIA SH3 domain ER export factor 3): involved in, ISS; ISO
- Fabp1 (fatty acid binding protein 1, liver): acts upstream of or within, IMP PMID:30910689
- Mttp (microsomal triglyceride transfer protein): acts upstream of or within, IMP (occurs in hepatocyte; occurs in liver) PMID:10713055; IDA PMID:17635917
- Unc119b (unc-119 lipid binding chaperone B): involved in, ISS; IBA; IEA; ISO
- Zdhhc17 (zinc finger, DHHC domain containing 17): involved in, IEA; ISO
- Apobec1 (apolipoprotein B mRNA editing enzyme, catalytic polypeptide 1): acts upstream of or within, IGI with Apob (occurs in hepatocyte) PMID:13130124
- Mia2 (MIA SH3 domain ER export factor 2): involved in, ISS
